Disease: gastrointestinal carcinoma
Species: Rattus norvegicus
Database: Alliance of Genome Resources disease annotations
Description: A gastrointestinal system cancer that has material basis in epithelial cells.
Identifier: DOID:0050922
Synonyms: digestive system carcinoma
Parent terms: is a carcinoma; is a gastrointestinal system cancer
Evidence codes: IEA electronic annotation

Associated genes (2):
- Grb7 (growth factor receptor bound protein 7): marker via orthology, IEA based on GRB7 (Hsa)
- Nod2 (nucleotide-binding oligomerization domain containing 2): implicated via orthology, IEA based on NOD2 (Hsa)
